Organism: Homo sapiens
Source: Rat Genome Database disease ontology annotations
Evidence codes: EXP inferred from experiment; IAGP association of genotype and phenotype

Genes annotated directly (1):
- LTBP4 (latent transforming growth factor beta binding protein 4): EXP from CTD; IAGP from ClinVar; IAGP from OMIM; 5 more

Disease: autosomal recessive cutis laxa type IC
A autosomal recessive cutis laxa type I that has material basis in homozygous or compound heterozygous mutation in the LTBP4 gene on chromosome 19q13.
Identifier: DOID:0070139
Synonyms: ARCL1C; autosomal recessive cutis laxa type 1C; cutis laxa with severe pulmonary, gastrointestinal, and urinary abnormalities; cutis laxa with severe pulmonary, gastrointestinal and urinary anomalies; LTBP4-RELATED CONDITION; LTBP4-related disorders
Parent terms: is a autosomal recessive cutis laxa type I; is a cartilage disease; is a respiratory system disease; is a urinary system disease; is a gastrointestinal system disease
